Organism: Homo sapiens
Source: Harmonizome dataset HMDB Metabolites of Enzymes
Set type: metabolite
Association: protein-metabolite associations by manual literature curation
Measurement: association by literature curation

Genes (25):
ACAN BCAN CD44 HAPLN1 HAPLN2 HAPLN3 HAPLN4 HAS1 HAS2 HAS3 HMMR LAYN LYVE1 NCAN STAB1 STAB2 SUSD5 TNFAIP6 UGT1A1 UGT1A4 UGT1A6 UGT1A9 UGT2B4 UGT2B7 VCAN

Gene list: Hyaluronic acid
A mucopolysaccharide composed of N-acetylglucosamine and glucuronic acid subunits. It is found in the connective tissues of vertebrates. (Chemical Entities of Biological Interest Ontology, CHEBI_16336)
Link: http://www.hmdb.ca/metabolites/HMDB02061
